Organism: Homo sapiens
Source: Harmonizome dataset TargetScan Predicted Conserved microRNA Targets
Set type: microRNA
Association: target gene-microRNA associations predicted using conserved miRNA seed sequences
Measurement: association by computational motif search

Genes (207):
NFE2L2, SLC37A4, SLC44A5, GARRE1, AS3MT, GPM6A, RPRD1A, EN2, SEMA4C, HOXB3, RNF150, MCM9, RHO, RAP1B, FOXJ3, INTS7, WIPF2, SSRP1, SRSF6, CFAP97, RBBP5, DSEL, DCAF10, CANT1, SETDB1,
SLC13A3, TEX261, SLC39A14, CHL1, MTCP1, KPNA4, SCAF4, OSBPL10, TMEM200B, YWHAZ, FAM217B, PSAP, POU6F1, TAGAP, SLC31A1, FBXO40, MOSMO, GLG1, TMEM167B, DNAJA4, MARCHF9, ATPAF1, MTSS1, RCVRN, DCUN1D5,
NNAT, CFAP263, AMIGO1, ALG9, SMAD3, ETF1, RAB8B, ITGB8, TXNL1, LYPD3, CYTH2, LDLRAD3, ANKRD52, TNS3, DKK3, PLPPR5, MPL, CNTFR, HTRA2, SRPRB, N4BP1, PRUNE2, PSMA5, TTC39A, CCNL2,
NRAS, HEPH, STK4, DDTL, LURAP1L, TMEM92, GNG12, NANOS1, MARCHF5, EYA3, TMEM260, DNAJC18, EFR3B, SRSF1, SMARCC2, SLAMF6, RARG, DRAM1, CAPN6, RAB14, HNRNPC, NLGN2, CSNK1G1, PFKM, CREB1,
TLN2, EFNB3, BCAM, GAPVD1, CDKN1A, CASP2, KIF6, JAK1, E2F6, TRNP1, SMAD4, NTM, PIANP, RGS16, PARVA, POM121C, HS2ST1, ADGRL1, STK24, OTUB1, POM121, IQSEC2, IMPDH1, EPDR1, BSN,
ARK2C, RORA, ARAF, CRIM1, DUSP4, ZC3H11A, VAT1L, GON4L, ZC3H7B, GSK3B, SBNO1, RPGRIP1L, PTPRF, SLC7A14, DCC, ZBED4, CDC42SE1, CRACD, THTPA, SHANK2, ATXN1, PITPNM3, PSMF1, SEMA7A, PPIE,
NOL4L, SORT1, PPP2R3A, CSF1, NAA60, FAM135B, FOXN3, TTBK1, PPP1R18, SF3A1, ERF, GPR88, DYSF, PRTG, CCND3, VAMP2, CBL, TRPS1, SYT11, SHANK3, CCDC6, GRIP2, SPRY3, CBX5, MASP1,
SDC1, PDZD4, IFFO2, FRMPD4, QKI, MTMR3, TRIM67, STRN, MDGA1, BRD3, CHTF8, KCNH1, PAFAH1B2, SENP1, IGF2BP1, NXF1, AMOTL2, AAK1, FOXO3, SRRM4, ANK1, LUZP1, MAP3K13, SZRD1, NOS1,
SSH2, ITPKB, MAP3K3, TMEM132B, RFT1, KCNN3, LIF

Gene set: hsa-miR-28-5p
Link: http://www.targetscan.org/cgi-bin/targetscan/vert_70/targetscan.cgi?mirg=hsa-miR-28-5p
